# blastomycosis

Organism: Mus musculus
Source: Alliance of Genome Resources disease annotations
Evidence codes: IEA electronic annotation

A primary systemic mycosis that results in a systemic fungal infection, has material basis in Blastomyces dermatitidis, transmitted by airborne spores and has symptom skin lesions, has symptom lung lesions and has symptom pleural thickening.

Associated genes (1):
- Gc (vitamin D binding protein): implicated via orthology, IEA based on GC (Hsa)

Identifier: DOID:12663
Synonyms: blastomyces dermatitidis Infection; blastomycoses; blastomycotic infection; Chicago disease; Gilchrist's Disease; Gilchrist Disease
Parent terms: is a primary systemic mycosis; is a dermatomycosis; is a Fungal Lung Diseases
